# Targapre-miR-377/421

Organism: Homo sapiens
Source: Probes & Drugs

Targets (7):
- BLM (BLM RecQ like helicase): biochemical pActivity 4.6
- GAA (alpha glucosidase): biochemical pActivity 4.35
- KMT2A (lysine methyltransferase 2A): biochemical pActivity 4.8
- MEN1 (menin 1): biochemical pActivity 4.8
- POLB (DNA polymerase beta): biochemical pActivity 4.4
- PTPN11 (protein tyrosine phosphatase non-receptor type 11): biochemical pActivity 4.85
- USP2 (ubiquitin specific peptidase 2): biochemical pActivity 4.7
